GO term: mitochondrial protein processing
Species: Candida albicans SC5314
Database: Gene Ontology annotations
Description: The peptide cleavage of mitochondrial proteins, including cleavage contributing to their import.
Identifier: GO:0034982
Parent terms: is a protein processing
Aspect: biological process
Evidence codes: IBA biological aspect of ancestor

Genes annotated directly (3):
- CAALFM_C200700WA (m-AAA protease subunit): involved in, IBA
- CAALFM_C206950CA (putative metalloprotease): involved in, IBA
- AFG3 (AAA family ATPase): involved in, IBA
